Organism: Homo sapiens
Source: DisGeNET, all sources
Class: Sign or Symptom

Score 0.1 to 0.3 (16):
DLST, FH, MAX, MDH2, PRKAR1A, RET, SDHA, SDHB, SDHC, SDHD, VHL, SLC25A11, DKK1, KIF1B, SDHAF2, TMEM127

Disease: Recurrent paroxysmal headache
UMLS: C4293708
